Organism: Homo sapiens
Source: Alliance of Genome Resources disease annotations
Further genes annotated only to more specific terms: 330
Evidence codes: IAGP association of genotype and phenotype; IEA electronic annotation

Associated genes (4):
- PCMT1 (protein-L-isoaspartate (D-aspartate) O-methyltransferase): marker via orthology, IEA based on Pcmt1 (Rno)
- SMAD4 (SMAD family member 4): implicated, IAGP PMID:25931195
- VCAM1 (vascular cell adhesion molecule 1): marker via orthology, IEA based on Vcam1 (Rno)
- VWF (von Willebrand factor): marker via orthology, IEA based on Vwf (Rno)

Disease: aortic disease
An artery disease that is characterized by degeneration of the cells composing the aortic wall.
Identifier: DOID:520
Synonyms: aortic diseases; aortic disorder; Aortopathy; disorder of the aorta; Familial Aortopathy
Parent terms: is a artery disease
Child terms with annotated genes: aortic dissection (11); aortic atherosclerosis (11); Marfan syndrome (26); aortic aneurysm (100); aortic valve disease (192); Aortic Arch Syndromes (8); Overriding Aorta (28)
